Phenotype: ceratobranchial 2 cartilage
Organism: Danio rerio
Source: ZFIN single-gene phenotypes, by affected structure or process
Aspect: zebrafish anatomy
Ceratobranchial cartilage that is bilaterally paired and articulates laterally with epibranchial 2 cartilage or bone.
Identifier: ZFA:0001517
Parent terms: is a ceratobranchial cartilage; part of pharyngeal arch 4 skeleton

Genes whose perturbation gives this phenotype (15):
- acvr2aa (activin A receptor type 2Aa): (aplastic) WT + MO1-acvr2aa ZDB-PUB-050701-3
- chd7 (chromodomain helicase DNA binding protein 7): (decreased length) chd7<sr5/sr5> ZDB-PUB-221227-3
- dmrt2b (doublesex and mab-3 related transcription factor 2b): (morphology) dmrt2b<ioz21/ioz21> (TU) ZDB-PUB-181021-1; (decreased size) dmrt2b<ioz21/ioz21> (TU) ZDB-PUB-181021-1; (decreased size) TU + MO3-dmrt2b ZDB-PUB-181021-1
- edn1 (endothelin 1): (absent) WT + MO1-edn1 + MO4-tp53 ZDB-PUB-170122-1
- gdf6a (growth differentiation factor 6a): (orientation ceratobranchial 2 cartilage) gdf6a<s327/s327> ZDB-PUB-100309-17; (mislocalised anteriorly) gdf6a<s327/s327> ZDB-PUB-100309-17
- hdac4 (histone deacetylase 4): (ossification premature) hdac4<aik3/aik3> (AB) ZDB-PUB-190116-6
- kat2a (lysine acetyltransferase 2A): (decreased amount) kat2a<co1007/co1007> (AB) ZDB-PUB-181115-3
- kat2b (lysine acetyltransferase 2B): (decreased amount) kat2b<co1008/co1008> (AB) ZDB-PUB-181115-3
- lrp5 (low density lipoprotein receptor-related protein 5): (aplastic) y1Tg + MO3-lrp5 + MO4-lrp5 ZDB-PUB-150630-2; (aplastic) WT + MO3-lrp5 + MO4-lrp5 + MO4-tp53 ZDB-PUB-150630-2; (aplastic) WT + CRISPR1-lrp5 + CRISPR2-lrp5 ZDB-PUB-150630-2; 1 more
- med14 (mediator complex subunit 14): (absent) med14<s231/s231> ZDB-PUB-151111-3
- nup62l (nucleoporin 62 like): (chondrocyte disorganized) nup62l<zf3224/zf3224> (AB) ZDB-PUB-190908-1
- pax1a (paired box 1a): (absent) WT + MO1-pax1a ZDB-PUB-200221-5; (decreased length) WT + MO1-pax1a ZDB-PUB-200221-5
- pax1b (paired box 1b): (absent) WT + MO3-pax1b ZDB-PUB-200221-5; (decreased length) WT + MO3-pax1b ZDB-PUB-200221-5
- prdm1a (PR domain containing 1a, with ZNF domain): (absent) prdm1a<m805/m805> ZDB-PUB-121120-12; (absent) WT + MO2-prdm1a ZDB-PUB-121120-12
- ser: (absent) ser<tk18/tk18> ZDB-PUB-970210-29
